mitochondria vesiculated
Caenorhabditis elegans, WormBase phenotype annotations

Inner membrane of mitochondria are disconnected and form vesicular bodies.

Identifier: WBPhenotype:0001805
Parent terms: is a mitochondria morphology variant

Genes whose perturbation gives this phenotype (2):
- fzo-1 (Transmembrane GTPase fzo-1): (allele) WBPaper00032231; (RNAi) WBPaper00038057
- eat-3 (Dynamin-like GTPase OPA1, mitochondrial): (RNAi) WBPaper00038057
